familial lipoprotein lipase deficiency
Xenopus tropicalis, Alliance of Genome Resources disease annotations

A familial hyperlipemia characterized by a deficiency of the enzyme lipoprotein lipase and the subsequent build up of chylomicrons and increased plasma concentration of triglycerides.

Identifier: DOID:14118
Synonyms: Burger Grutz Syndrome; Burger-Grutz syndromes; C-II Anapolipoproteinemia; C-II anapolipoproteinemias; Essential Familial Hyperlipemia; essential familial hyperlipemias
Parent terms: is a autosomal recessive disease; is a familial chylomicronemia syndrome; is a Hyperlipoproteinemias
Child terms with annotated genes: familial GPIHBP1 deficiency (2)
Evidence codes: IEA electronic annotation

Associated genes (1):
- lpl (lipoprotein lipase): implicated via orthology, IEA based on LPL (Hsa), Lpl (Mmu)

Further genes annotated to more specific terms (2):
LOC116411567, LOC116411755
